microRNA set: GO0006325 chromatin organization
Species: Mus musculus
Database: miEAA, miRWalk GO mature

microRNAs (4):
mmu-miR-19b-3p, mmu-miR-30e-5p, mmu-miR-340-5p, mmu-miR-9-5p
